SRP-dependent cotranslational protein targeting to membrane
Gallus gallus, Gene Ontology annotations

The targeting of proteins to a membrane that occurs during translation and is dependent upon two key components, the signal-recognition particle (SRP) and the SRP receptor. SRP is a cytosolic particle that transiently binds to the endoplasmic reticulum (ER) signal sequence in a nascent protein, to the large ribosomal unit, and to the SRP receptor in the ER membrane.

Identifier: GO:0006614
Synonyms: SRP-dependent cotranslational membrane targeting; SRP-dependent cotranslational protein-membrane targeting
Parent terms: is a cotranslational protein targeting to membrane; is a protein targeting to ER
Child terms with annotated genes: SRP-dependent cotranslational protein targeting to membrane, translocation (4); SRP-dependent cotranslational protein targeting to membrane, signal sequence recognition (2)
Aspect: biological process
Evidence codes: IBA biological aspect of ancestor; IEA electronic annotation

Genes annotated directly (2):
- SRP72 (signal recognition particle 72): involved in, IEA; IBA
- SEC63 (SEC63 homolog, protein translocation regulator): involved in, IBA; IEA

Genes annotated directly: involved in, IEA (7):
- SRP14 (signal recognition particle 14)
- SRP19 (signal recognition particle 19)
- SRP54 (signal recognition particle 54)
- SRP68 (signal recognition particle 68)
- SRP9 (signal recognition particle 9)
- SRPRA (SRP receptor alpha subunit)
- SSR3 (signal sequence receptor subunit 3)

Further genes annotated to more specific terms (5):
ATG10 RN7SL1 SEC61A1 SEC61A2 TRAM1L1
